cell migration involved in somitogenic axis elongation
Danio rerio, ZFIN single-gene phenotypes, by affected structure or process

Any process involved in the controlled self-propelled movement of a cell that contributes to somitogenic axis elongation.

Identifier: GO:0090248
Parent terms: is a cell migration; part of axis elongation involved in somitogenesis
Aspect: biological process

Genes whose perturbation gives this phenotype (1):
- cdh2 (cadherin 2, type 1, N-cadherin (neuronal)): (disrupted) cdh2<tm101/tm101> ZDB-PUB-130110-28
